Organism: Homo sapiens
Source: Harmonizome dataset GeneRIF Biological Term Annotations
Set type: biological term
Association: gene-biological term associations from literature-supported statements describing functions of genes
Measurement: association by literature curation

Genes (46):
ABCB6 ABCC2 AKR1C4 AKR1D1 ALKBH5 ALS2 BAX CAPN10 CDK4 CFH CHUK CSF2 CXCR4 CYP2A6 EDN1 F5 F8 FCGR2A FURIN GBA3 HCN2 HCN4 HEPH HP KCNA4
KIT MAP3K14 MAPT MEFV MMP12 MYC NFKB1 NR3C1 PAX6 POU4F3 PREP PRL PROM1 RAB7A SCN9A SERPIND1 SLC6A4 SV2A UGT2B15 VEGFA XPA

Gene list: modelling
